SETD8
Homo sapiens, Harmonizome dataset Pathway Commons Protein-Protein Interactions

SET domain containing (lysine methyltransferase) 8.  (NCBI Entrez Gene Database, 387893)

Link: http://www.ncbi.nlm.nih.gov/gene/387893
Set type: interacting protein
Association: protein-protein associations from low-throughput or high-throughput protein-protein interaction data
Measurement: association by data aggregation

Genes (59):
- HES6 (hes family bHLH transcription factor 6)
- BRAP (BRCA1 associated protein)
- AEBP2 (AE binding protein 2)
- ELAVL1 (ELAV like RNA binding protein 1)
- H2AC19 (H2A clustered histone 19)
- UBC (ubiquitin C)
- FZR1 (fizzy and cell division cycle 20 related 1)
- H3C15 (H3 clustered histone 15)
- H2BC12L (H2B clustered histone 12 like)
- H2BC26 (H2B clustered histone 26)
- H2BC11 (H2B clustered histone 11)
- H2BC1 (H2B clustered histone 1)
- LEF1 (lymphoid enhancer binding factor 1)
- H3C2 (H3 clustered histone 2)
- H4C6 (H4 clustered histone 6)
- RELA (RELA proto-oncogene, NF-kB subunit)
- H2BC5 (H2B clustered histone 5)
- PHF8 (PHD finger protein 8)
- MTA2 (metastasis associated 1 family member 2)
- L3MBTL1 (L3MBTL histone methyl-lysine binding protein 1)
- FAM9A (family with sequence similarity 9 member A)
- HDAC1 (histone deacetylase 1)
- SUMO1 (small ubiquitin like modifier 1)
- TCF4 (transcription factor 4)
- RBBP4 (RB binding protein 4, chromatin remodeling factor)
- TP53 (tumor protein p53)
- UBE2I (ubiquitin conjugating enzyme E2 I)
- H3-4 (H3.4 histone, cluster member)
- H2BC17 (H2B clustered histone 17)
- H2AC6 (H2A clustered histone 6)
- H2AX (H2A.X variant histone)
- CDK1 (cyclin dependent kinase 1)
- DDB1 (damage specific DNA binding protein 1)
- H2AC4 (H2A clustered histone 4)
- H2AZ1 (H2A.Z variant histone 1)
- H2BC3 (H2B clustered histone 3)
- SUZ12 (SUZ12 polycomb repressive complex 2 subunit)
- H2BC21 (H2B clustered histone 21)
- DTL (denticleless E3 ubiquitin protein ligase adapter)
- H3-3A (H3.3 histone A)
- H2BC7 (H2B clustered histone 7)
- PPP2CA (protein phosphatase 2 catalytic subunit alpha)
- H2BC14 (H2B clustered histone 14)
- H2AC14 (H2A clustered histone 14)
- IL17RB (interleukin 17 receptor B)
- H2BC9 (H2B clustered histone 9)
- EED (embryonic ectoderm development)
- E2F2 (E2F transcription factor 2)
- TWIST1 (twist family bHLH transcription factor 1)
- H2AB1 (H2A.B variant histone 1)
- EZH2 (enhancer of zeste 2 polycomb repressive complex 2 subunit)
- H2AC20 (H2A clustered histone 20)
- PCNA (proliferating cell nuclear antigen)
- TP53BP1 (tumor protein p53 binding protein 1)
- H2BC13 (H2B clustered histone 13)
- H2AC7 (H2A clustered histone 7)
- H2BC15 (H2B clustered histone 15)
- HDAC6 (histone deacetylase 6)
- H2BC12 (H2B clustered histone 12)
